Transcription factor: ZNF324 (zinc finger protein 324)
Species: Homo sapiens
Database: ChEA3 tissue library, pancreas
Content: genes co-expressed with the factor in samples of this tissue

Co-expressed genes (300):
PHB1P19, RP11-83A24.1, AC073052.1, RP11-536C10.3, UGT2A1, HSP90AB4P, PGM5P2, HMGB1P24, EFCAB3, HMGB1P3, RP3-405J10.2, SPINK9, MAB21L3, FRG1HP, NSRP1P1, SLC38A6, AC009120.3, PDCL3P6, RPS14P4, CTD-2583A14.11, UPF3AP3, OR10A4, CD163, AC138645.2, RP11-631M6.2,
THAP12P7, STK3, HMGB1P19, AC009961.5, RP3-391O22.3, CCDC150P1, RP11-731D1.3, CDCA4P4, TCF25, EIF2S2P2, RP5-1041C10.3, POLR3DP1, AC008565.1, PACRGL, PRKRIP1, WFDC11, FAM204BP, CTAGE3P, RABL6, CTD-2179L22.1, AC006042.8, RP11-618N24.1, PSMC1P9, C4orf17, NRDE2,
FAM133CP, LUC7L3, RP11-47I22.4, SUDS3P1, RP11-560B16.5, CXorf65, HOXC9, RP11-758N13.3, PSMC1P2, PSMC1P7, CCDC146, REV1, RP11-401L13.4, AC018442.1, NBPF19, CCDC191, AC005351.1, AC093826.1, CDC42EP5, AJM1, RP11-164H5.1, PERM1, OR7E126P, RP11-89B16.2, PAXX,
FTLP14, RPL5P4, ADAMTSL3, CWC25, RP11-307E17.11, IGHEP2, CCDC90B, EEF1DP3, HMGN1P15, WASH3P, AC140725.8, AC006978.6, WASHC1, IGHMBP2, USP36, GOLGA6L5P, SRSF11, RP11-400G3.3, GFUS, KRT8P39, ANKRD36, EMC3-AS1, CCDC142, RP11-526A4.1, RP9P,
TBC1D32, CDK11A, BAZ2B, EIF2S2P3, RP11-383F6.1, RP11-749H20.3, YJU2B, PDCL3P4, SLC71A3P, PNKP, TMC4, FCRL5, HMGN1P8, AC024060.1, ARID4A, ZNF814, OR7E128P, PTMAP1, LRP5L, INO80B, FAHD2CP, ERICH1, RAB4B, RP11-60E8.4, ARGLU1,
GLI4, SERBP1P3, MICC, ZNF536, ANKRD36B, SLFN12L, FOXH1, ANKS3, RNPC3, NPIPB15, PCF11, RBM25, INTU, NCAPGP1, KIF16B, AC005086.2, USP42, NBPF9, TRMT1, LRRFIP1P1, RSPH6A, RP11-471J7.1, PMS2P3, AC092933.4, SPP2,
FRG1GP, WASH7P, OR5H1, ANKRD11, RP11-1264N5.1, RPS20P33, SPDYE10, SPACA6, RPGR, AP002962.1, MATN1, ING5, AL354828.2, DDX50P1, NBPF12, RP11-16P20.2, AC141586.5, PA2G4P4, TBC1D3G, LUC7L, ZNF205, FO538757.1, CTB-159G17.3, ERP29P1, QTRT1,
FAM228B, HOOK2, ZNF827, RP11-1G11.2, FRG1BP, KLF3P1, SAFB2, RP11-616K22.1, PLA2G4B, ZNF829, STAG3L3, RPSAP36, RPL7L1P12, TRAPPC12, ZFP41, PCNT, ZMYM5, TRIM22, ZNF233, PNN, MZF1, RP11-161H23.10, SREK1, NKTR, STAG3L2,
AHCYP3, VPS13B, PROSER3, TBC1D8B, RARS1P1, TBC1D17, SLC66A1, APBA3, RP1-76C18.1, AL691477.1, RP6-166C19.14, RP11-124L9.1, MTCO3P12, FRG1DP, RPS15AP10, ZNF619P1, CENATAC, RPS2P44, ZSCAN30, IRF3, RP11-296O14.2, DYNC2I1, TSHZ2, SFSWAP, NBPF11,
TOP6BL, CIAO3, SULT1A3, SP140L, NME7, ALKBH6, MTG2, DHX34, GOLGA8A, RP11-255B23.1, RPL32P3, CHD7, CTD-2613O8.1, BICRA, SFT2D2, ZNF587, NBPF14, VPS9D1, CYP3A5, AC026150.6, ERCC5, TSNARE1, DNASE1, RP11-1396O13.2, KLHDC4,
CROCCP2, AKAP9, EGFL8, CTD-2110K23.1, TSLIG3C, OFD1, KMT2B, FAM86DP, ZNF500, ZNF875, PHKG2, PLEKHA5, CFAP44, CLASRP, AIMP1P1, AC004824.1, AC004824.2, ZNF671, MPHOSPH8, ZBTB48, PHF20L1, ZC3H3, AKAP8L, ANKDD1A, RPL7P46,
AC005077.8, WDR73, SNRNP70, ZRSR2P1, RP11-430K21.2, ANKRD20A1, ZNF471, SPTLC3, IQCF3, FBXO22, EP400P1, AC004953.1, DXO, CIBAR2, ASS1P2, HYAL4, ZNF785, ZNF783, BOD1L1, IL17RC, RP11-1360M22.10, RP4-635A23.4, RDH13, CTA-292E10.7, GOLGA6L9
